Organism: Homo sapiens
Source: DoRothEA, low-confidence levels D and E
Confidence scale: A (highest, curated) to E (lowest, predicted from motifs or co-expression)

Confidence E, positive mode of regulation (447):
ARHGAP17, IGF2, BAZ1A, CLEC14A, LSM12, PROX1, DSTYK, CALHM2, OR2AT4, PICALM, CAV2, ZNF521, MAPK8, NRAS, SPANXN3, TFPI, WWTR1, R3HDM2, KIR2DS3, KATNAL1, ZNF280D, MYB, MYO6, ZNF541, CLIP1,
EEF1E1, PALM, CD320, LOXHD1, XPOT, LIPI, NOVA1, TAS2R19, RUNX1T1, TIPE3, SLC5A12, CPT1C, KLF14, HNRNPM, GOLGA8O, MMRN1, ABCC9, HOXC6, FGD5, KANK3, NME4, DMTF1, ABCA8, DRD1, TMEM225B,
DEFB119, PAPSS1, VPS41, ATG7, KBTBD11, CENPF, CLIC2, CNTN5, SLC6A2, CORIN, SULT1E1, MPP2, GRIK1, FAM120AOS, GNG11, TMEM163, CHRM5, TLR2, FANCA, MEOX2, HOXD10, ANGPTL6, TMEM244, GUF1, PPP3CC,
PCDHB3, CNTLN, YWHAH, CYP4F2, MEIOB, FUT2, CFAP44, BATF2, DHX15, SCN3B, ECSCR, GALNT1, ZNF839, RNASE2, HTR3E, ATOSA, CER1, RECK, DNAH8, GMDS, C9orf40, IPO11, CD84, IRX4, DTNA,
RABEP2, RAF1, SIN3A, LDB2, MAP3K7CL, HECTD1, ALG14, TMEM181, H3C2, SYNRG, HOXA5, GOLGA8N, SULT1C3, PARD3, FOCAD, SOSTDC1, LHFPL6, LARP4, FLI1, TBX1, NXN, HOXB7, ELAC2, TMC5, ECD,
IL17RD, NAPG, TAL1, IL36RN, DZANK1, ESCO2, AFAP1L1, CNTROB, LMO2, EGLN1, ITPRID2, TEX47, ZNF510, TSPAN3, C1QTNF3, GOLGA8J, TMTC4, ACTL7A, KDM5A, RABGGTB, CYYR1, SGCB, SLC17A7, SCN7A, YAP1,
PCOTH, IKZF4, EDEM2, SGMS2, DDX60, SEMA6A, ATP6V0A1, NT5C2, TDRD10, TIE1, CNTN4, AOC3, TRIP4, OR10A6, MLIP, KLB, THSD1, KCTD12, KIAA1549, CDC42BPA, MYH3, HOXA3, SIT1, CUL3, SNX14,
NEUROG2, BCAS4, COMP, NR2F2, TMPRSS11D, OR7C2, FABP2, VTN, CCDC150, IRAK2, PRMT9, UTP14A, ADAM33, NDNF, SNX13, PMCH, GFM1, SEPTIN6, GBA3, ATF7IP2, GOLGA8R, SLC25A4, HYAL1, CC2D2A, UBAP1,
RBM14-RBM4, CCDC66, NOVA2, SLCO1A2, CASZ1, B3GALT5, SLC11A2, DEFB112, DNAH9, ABRAXAS1, BMX, BNC2, RASIP1, MDGA2, ATMIN, ZNF677, YTHDC1, SETDB2, ABCD2, TMEM35B, CNRIP1, EFCAB3, CRB1, NRGN, ANXA2R,
TLE3, ARHGDIB, PTPN12, CFAP69, CLDN5, STXBP1, RNASE3, DIPK2B, LYG2, RFTN2, NRN1, SMCHD1, COL5A2, GPR171, NEK11, SLC35G2, SSC5D, ATP1A2, PRDX1, UBR3, TMEM221, BMP2K, CCDC116, SELL, FRMPD1,
AMY2B, CYTH3, MMP8, FAM240A, LRTM3, KAT14, CLEC7A, PRR23A, IL2RA, HOXB2, KIR2DS4, KMT2E, DYNC2LI1, ADD3, ADARB2, PDE2A, TMOD3, QPRT, ANO4, TCF4, WDHD1, ATF6B, OR12D3, ARPP21, OSBPL1A,
BEGAIN, EXD1, EGFL7, MAGI2, DEFB114, RHOJ, ADGRV1, ARHGAP19, SNTG2, POLR3B, CMTM3, CLNK, PPP1R8, A2M, RAB11FIP5, OR5F1, KRT28, OR4D11, ITLN2, PTX4, PCDHGC3, ARMC8, GJB6, PLPPR4, WIPI2,
MORC4, CDKN2A, TULP4, IDO2, MYCT1, CYP7A1, SH3YL1, ACSS1, GJA8, SLAMF1, ANGPTL2, HOXB6, MACROD2, NAIP, GPHN, TRHDE, OR52N4, ANK2, SIGLEC10, FKBP9, EML4, MON2, GIPC2, OAF, NONO,
COQ8B, USP53, EMCN, HOXC4, SEC23B, SHROOM4, VEZT, GOLGA8H, LLPH, TAFA2, ARHGAP28, FOXP1, DOK5, TAB1, GDA, SENP1, GPD2, MIR1915HG, GIMD1, FLT4, LIPN, PABPC5, SYTL4, CNGA3, TMEM236,
SLF2, ADGRE2, VIP, NOX4, SMARCAD1, PRKACB, GTF2E2, BPIFC, PLEKHA5, FMN2, CLEC17A, KRT23, SHE, TSGA10, ZNG1E, FITM2, PKN2, ZSCAN22, PAK3, GOLGA8M, STARD9, TRAFD1, SMCO1, BANF1, ARAP2,
FN1, PLS3, BHLHE40, OR2T1, HESX1, YIPF4, INO80B, RPP25, ENPP2, EFEMP1, CARD6, PCNX4, GRIA1, NCOA5, CCDC83, CLEC1A, ARHGEF15, SEC24A, ABCB5, SKAP2, MPV17L, RBM14, FZR1, EDIL3, VEGFC,
HDAC6, POSTN, ADCY4, CHMP7, HOXA4, SHANK3, TATDN3, RPA4, WAPL, NCOR1, SULT1A1, LGALS8, PALLD, CDS2, SYNGR1, PCDHB4, ZNF652, CDK15, EIF2S1, SNCG, TRIM22, RFFL, RUNDC3B, BFAR, HOXD9,
MTHFR, SLC52A1, SETD5, LRRTM4, RASSF6, PTPRO, CDH6, ZFP37, PCSK2, ACTBL2, TUBAL3, PALMD, TSPAN7, NANS, ZNF146, EMX2, SARM1, UTRN, EDA, ENPP4, CLPB, SMC6

Transcription factor: HOXD8 (homeobox D8)
